# GOCC_RNA_POLYMERASE_II_TRANSCRIPTION_REGULATOR_COMPLEX

Organism: Homo sapiens
Source: MSigDB 2026.2.Hs, GO cellular component

RNA polymerase II transcription regulator complex

Members (297):
TAF10 TAF9B DR1 FOXH1 E2F2 TCF12 E2F7 IRF9 MED21 RXRA ASCL4 MED4 MYBL2 TAF3 NR5A2 STAT3 PSPC1 MAFF GEMIN5 MED22 RB1 TAF1L BCL9L GTF2F1 TBP
GTF2A2 LIN52 TEAD1 THRA ATXN7 RFXAP NR5A1 MED29 PASD1 MED24 LEF1 STAT6 POU6F2 E2F8 TBPL1 TADA3 NOTCH1 PYGO1 KAT2A ATF4 NR1H2 SMAD1 GTF2H2C ATF7 POU4F3
SMAD7 STAT2 CBFB PPARG ATXN7L3 FOSL2 POU2F1 CBX3 CREB1 MMS19 TFDP2 E2F1 E2F4 TCF4 CEBPD TAF11L7 NCOA1 MED17 GTF2H4 EPAS1 TLE1 CEBPG HIF1A ASCL3 GTF2B
TAF11L11 NTN3 NPAS2 HIPK2 TAF6 MED18 CCNH GTF2H2C_2 TRRAP USP22 MXD3 HLF MED31 GTF2H5 ERCC3 NFE2 HLTF TAF11L14 ASCL5 MAML1 LIN37 CLOCK TAF7L BACH1 TAF11L2
TRIM28 DRAP1 TAF13 HYAL2 E2F3 NFE2L3 BCL9 SMAD4 MED15 CREB3 GTF2A1L JUN TAF4B CREBZF MYOG WWOX CEBPE POU5F2 ANKRD17 STAT5A LIN9 HNRNPU MNAT1 GTF2H2 HOXB9
ING2 TAF11L9 POU3F3 NR1H3 SMAD6 STAT4 MED7 NFYB TAF5 MYOD1 TAF11L10 MAX MAFB FOS TCF7L2 MED6 TCF15 ASCL1 MED11 NFE2L2 STAT5B CTNNB1 MLX ATF6B POU2AF1
POU5F1 MED25 SMAD5 PBX1 ANXA2 RARA NKX2-5 HNRNPAB JDP2 BATF2 BMAL1 POU6F1 TCF7L1 GATA4 HAND1 TAF12 POU1F1 TAF8 E2F5 MXI1 TAF2 THRB NR1H4 TCF3 POU5F1B
LDB1 SFPQ RXRG ARNT MAF DBP BMAL2 TFDP1 JUNB NEUROD1 STAT1 TAF11L8 NFIL3 NFATC2 MED19 MED10 MED14 BATF3 NFE2L1 CEBPZ ATF3 ADNP MYB RXRB RARG
PPARA MED20 MYC CDK7 TCEA1 DDIT3 BACH2 LMO4 MYCN E2F6 TAF6L CEBPB NFYC PPARD CHD4 MED30 NFYA MLXIP MYF6 TCF7 GTF2H3 VDR GTF2H1 ERCC2 SMAD9
SUPT3H POU3F2 NTN1 GTF2E2 POU4F1 GTF2E1 ANKHD1 HMGA1 CREM TAF1 NONO POU3F1 POU2F3 TAF11 MYF5 TAF4 MED23 RBBP4 CRX TAF7 DEAF1 MED26 MED27 FOXM1 TAF11L13
TAF11L4 TAF5L S100A10 YAP1 GTF2A1 ASCL2 XBP1 MED16 RARB TLE3 GTF2F2 MLXIPL ATF5 MED9 ATF6 BATF HDX MAFG PYGO2 NCOA2 JUND TAF9 POU2F2 RUNX1 TAF11L12
CEBPA MED1 SMAD2 TLE4 RBPJ SMAD3 TAF11L6 MED8 ATF1 FOSL1 MED28 RUNX2 POU4F2 RUNX3 TAF11L3 RFX5 POU3F4 ENY2 LIN54 ATF2 RFXANK TEAD2

Exact source: GO:0090575
